# bone mineralization involved in bone maturation

Organism: Canis lupus familiaris
Source: Gene Ontology annotations
Aspect: biological process
Evidence codes: IBA biological aspect of ancestor; IEA electronic annotation

The deposition of hydroxyapatite, involved in the progression of the skeleton from its formation to its mature state.

Genes annotated directly (2):
- PHOSPHO1 (phosphoethanolamine/phosphocholine phosphatase 1): involved in, IEA
- CCDC154 (coiled-coil domain containing 154): involved in, IBA; IEA

Identifier: GO:0035630
Parent terms: is a bone mineralization; part of ossification involved in bone maturation
